# RABAC1

Organism: Homo sapiens
Source: Harmonizome dataset Pathway Commons Protein-Protein Interactions
Set type: interacting protein
Association: protein-protein associations from low-throughput or high-throughput protein-protein interaction data
Measurement: association by data aggregation

Rab acceptor 1 (prenylated).  (NCBI Entrez Gene Database, 10567)

Genes (666):
CEP55, TJP1, CPNE1, RAB14, RAB43, RAP1A, CDC23, HEY1, SNX13, SWAP70, KIF20B, TUBB, MYH10, UHRF1, IQGAP3, ACTR1A, FIS1, CNOT12, RIF1, HNF4A, CNPY3, RAB1A, SNF8, TNRC6C, MVP,
CAMSAP3, HRG, SKP1, MOSPD2, RAB10, COPB2, SSRP1, TNPO1, AP3B1, STAM, LGR5, SNX1, TUBA1A, PPP2CA, SMAD2, NRBP1, NIF3L1, CTPS1, CHMP1B, ABL1, SEC23A, TAGLN2, PHB2, VTA1, TAF15,
PITPNA, VPS36, RANBP1, HOXA9, NACA, SCARB2, GOPC, RPL30, ATP6V1H, CDK4, CTNNB1, ARF4, CACYBP, DNMBP, EPS8, ANXA9, PRAF2, STX5, EIF2B5, SNX2, VPS25, VAMP7, ANXA6, ULK3, ATM,
MYL12A, TRAPPC3, DOCK1, GATAD2A, STX3, SERPINE1, DNAJC9, ARHGEF10L, TRIM28, COL1A1, H1-3, RRAS2, TNFAIP8, VAMP3, BACH1, EPB41L2, PPP5C, GPRC5A, AHNAK, DNAJA2, CDK2, SNX4, TNPO2, TRIM24, MZT2B,
CDK5, STX18, VTI1A, MYO7B, VPS33B, PTP4A1, PLA2G4A, TM9SF1, GSK3B, CDC42BPB, BAZ1A, GFAP, RPL35A, COPE, SRI, RPS7, GBF1, TXLNA, ZFPL1, CASK, SNX3, DYNC1H1, UNC93B1, TERF2, PPP1R7,
GNAI1, COPZ1, TP53, KLC4, NCAPG, TEC, CISD2, VAV2, DIAPH1, HSP90AA1, KIF1A, REEP5, SMC3, CDIPT, RAC3, COG3, ATG5, PIK3R1, RAB21, USP8, RAB23, RCBTB1, TSHR, RAB3A, VPS33A,
USE1, PDCD6, SCAMP3, RAB3GAP1, STX12, TAP2, MYL6, TRAPPC4, ESS2, UCHL3, EXOC2, IST1, STAG1, PPP1R9B, DCTN3, PLS3, TARDBP, DYNC1I2, UPF2, GLYR1, RALB, PLA2G4B, PLEC, MARK2, STX16,
URGCP, CAB39, RAB13, TF, PLEKHA2, DGKK, CENPV, AP1G1, ATP6V1G1, PHB1, OSBP, PTK2, RABL6, RAB22A, EIF2D, SCFD2, RAB5A, MYH9, VAC14, TPX2, SMARCA5, WDR41, SYK, BCAP31, STARD5,
UPF1, CHD3, RASL11A, ARHGAP35, GRB2, MCM2, RPL11, IPO5, SACM1L, ARL2, RAB5B, GOLPH3, TIMM44, ZFYVE1, PGAM5, SMC2, MAPK8IP3, LDHB, ADAM10, EPS8L3, THOC2, RNPC3, MED30, RAB33A, TXN,
SF3B5, LSM2, RAPGEF4, SACK1D, SMC1A, RHOA, ASAH1, CREB3, RAB11B, FGD4, CPNE3, TRRAP, ATP6V0C, RAB7A, ZNF768, MAP7D2, CMTM3, PLEKHG3, SPTBN1, BCL7C, PLEKHH1, STAMBPL1, RAB2A, AKT1S1, CDC42,
BET1, SCAMP2, FRMPD3, MSANTD4, LRCH4, RBX1, ZW10, PRKAG1, BCAP29, VAPA, FXR2, PRKCD, RALA, FIP1L1, VPS51, VPS29, NDRG2, ARL1, ANXA5, GNA11, KIF2A, RHEB, KIF4A, NUP50, TLN1,
RBFOX2, PSEN1, TMED10, ANKRD11, TAF1, PRKDC, RINT1, ZMAT5, KLC2, PBX3, AP1M2, RAB8A, NR3C2, RAE1, COX5B, ARAP1, ARCN1, WASHC2A, RAN, PPP1CA, SEC61B, CHMP2A, KIFC1, SEL1L, DIDO1,
ANXA1, IQGAP2, LRP10, PRKAB1, SNPH, ANAPC10, BIN1, SLC30A9, CLTC, SEC31A, CUL2, MAD2L1, VPS35, PLS1, EPHA2, VPS37B, WASF2, LNX1, CANX, CLASP1, EIF2B3, ATP6V1A, USH1C, NAT14, RAC1,
RAB19, SDF4, TXLNG, NCOR1, ARF1, MAPKAPK3, HIKESHI, PDCD4, WASL, CELF2, MTOR, MARCKS, GIPC1, ASPSCR1, HLA-C, LSM14A, SNAP23, NRAS, TIA1, GCN1, TUBB2A, RMND1, SYNJ2BP, ERGIC1, RIMS1,
RAB4B, JAK1, FLNB, VIPAS39, MAPK14, RAB17, PRKAR2A, LIN7C, PDCD6IP, CDK1, NSMCE3, CSNK1A1, SEPTIN10, ANXA2, CHAF1A, GOLIM4, TBC1D4, ILKAP, PPM1A, CKAP5, ACTN4, EXOC4, HNRNPA1, GSTP1, DOCK5,
RPS6KA5, RPRD1A, XPOT, ECSIT, AP2A1, TOM1, RAB33B, EXOC1, TRIM33, GNL3L, ARL8A, MCF2L, RSF1, FLOT1, DUSP3, STXBP2, RPS19BP1, ARL6IP1, ABR, RASD2, RACK1, CCND1, VPS18, ACAP2, MAPK1,
MAPK7, RIN3, EHD1, CHMP1A, EHD4, KLF16, STAT3, USP9X, VAMP8, SLC25A33, XPO5, ASF1A, PDS5A, HOXC8, DUSP12, NUDT18, HRAS, TFRC, HTT, SGK3, BAZ1B, CHD4, NAPG, GDI1, ATP6V0D1,
CAD, TXN2, VASP, SCAMP1, FLYWCH1, VPS16, PLEK2, PTPN1, PLK1, SCP2, EIF2B4, MAPK8, ATP6V1C1, IQGAP1, DST, RHOT2, GDI2, SRP19, SMARCB1, CSNK2A2, COPB1, SNX15, TLN2, SEPTIN7, NEFM,
SPG21, PLIN3, PRPF19, PTBP3, PITPNB, TOPBP1, ANXA11, BCCIP, GNAS, LAMP1, RAB6A, IPCEF1, EXOC3, NIBAN2, GOSR2, NTAQ1, ARL8B, STXBP3, RER1, CPSF6, STEAP3, SIGMAR1, TAP1, COG4, HOOK1,
ADRM1, NUP155, RBM39, HOXB9, RAP1GDS1, PIN1, PPP1CB, STOML2, PIK3C2B, SEPTIN9, PLEKHF2, GOSR1, RPS11, SNRPA, SNCA, NSF, NUDC, SFT2D3, RSU1, SGK1, AP2B1, MAPRE1, MAP2K3, LGMN, VAPB,
ATP6V1C2, SNX5, CCDC50, RAB9A, HMGB1, AGK, TNIP1, SEPTIN11, DNM2, TFCP2, RAB18, COMMD3, ERLIN2, CDC5L, ARHGAP8, RANGAP1, LMO7, ANXA4, PPIL1, AP3D1, ZWILCH, ALYREF, EIF2B2, XPO1, SEPTIN14,
RPS20, RAB35, SPECC1L, PRPF31, IER3IP1, ANXA3, COA5, SNX14, KLC1, PPP4R3A, ERLIN1, ATG7, RHOT1, PDS5B, FNBP1L, RGS2, TP53BP2, RPS28, SEC22B, CCDC59, XPO4, ANXA7, DYNLL2, SMAD4, GRIPAP1,
RACGAP1, VPS4B, YIPF1, SEC16A, SCFD1, VAT1, PRMT1, SEC24B, XPO7, SNRPE, ELMO3, COQ8A, POLR2A, EXOC5, RAB8B, CNN2, PLEKHA5, GAA, ASH2L, EIF2B1, GNB1, DCTN2, RAB4A, SNX12, RABEP1,
CTNND1, RAP2B, GIGYF2, LENG1, EXOC7, SYNE2, COPG1, CALR, UBC, PLEKHA7, DAZAP1, PDCD7, AIDA, SAR1A, RABL3, SMC4, STAT1, RANBP17, VIM, SKA3, RTN3, ZWINT, TUBA1C, MAPK3, CHP1,
CFL1, HMMR, EPS8L2, CSE1L, OSBPL10, SEC61A1, MSX1, KIF5B, RPS27, RPL38, SEPTIN8, MYOF, VAMP2, ACOT11, CLTA, EXOC8, ATP6V1D, VPS4A, SHB, HGS, DGKQ, HSPA1B, GTSE1, SNAP29, DOCK6,
TRIP11, RPS10, PRC1, SSBP1, RAB5C, MAZ, STX17, PKN2, FHIP1B, DYNC1LI2, WDR48, BCAS2, GNAI2, VPS26A, CADPS2, EXOC6, ERGIC3, BLOC1S5, MED8, DES, RPS4X, TMPO, MAP2K4, STX4, C1orf35,
HOXC9, CHMP5, VPS28, ATP6V1B2, TJP2, ATP6V1E1, RIMS2, MKI67, SEPTIN2, BLOC1S6, GNAI3, SNRNP35, STARD10, HCFC1, YKT6, RPS14

Link: http://www.ncbi.nlm.nih.gov/gene/10567
